regulation of autophagy of mitochondrion
Canis lupus familiaris, Gene Ontology annotations

Any process that modulates the frequency, rate or extent of mitochondrion degradation by an autophagic process.

Identifier: GO:1903146
Parent terms: is a regulation of autophagy
Regulates: regulates autophagy of mitochondrion
Child terms with annotated genes: regulation of mitophagy (23); negative regulation of autophagy of mitochondrion (6); positive regulation of autophagy of mitochondrion (13)
Aspect: biological process
Evidence codes: IEA electronic annotation

Genes annotated directly (1):
- HTRA2 (HtrA serine peptidase 2): involved in, IEA

Further genes annotated to more specific terms (23):
GSK3A, FBXL4, HDAC6, HUWE1, PARL, CERS1, VPS13C, HTT, CTTN, FBXO7, PINK1, AMBRA1, DELE1, ATP5IF1, PPTC7, CDC37, TSPO, FBXW7, HK2, SLC25A4, PRKN, USP30, FKBP8
